Organism: Homo sapiens
Source: miEAA, miRPathDB GO Biological process mature

microRNAs (23):
hsa-miR-126-3p, hsa-miR-133b, hsa-miR-138-5p, hsa-miR-144-5p, hsa-miR-181a-5p, hsa-miR-196b-5p, hsa-miR-199a-3p, hsa-miR-200b-3p, hsa-miR-200c-3p, hsa-miR-22-3p, hsa-miR-23b-3p, hsa-miR-27a-3p, hsa-miR-34a-3p, hsa-miR-34a-5p, hsa-miR-34b-5p, hsa-miR-378b, hsa-miR-422a, hsa-miR-451a, hsa-miR-4638-3p, hsa-miR-494-3p, hsa-miR-625-3p, hsa-miR-6826-5p, hsa-miR-875-5p

microRNA set: negative regulation of response to oxidative stress
